Organism: Drosophila melanogaster
Source: Alliance of Genome Resources disease annotations
Evidence codes: IEA electronic annotation

Associated genes (1):
- Zasp52 (Z band alternatively spliced PDZ-motif protein 52): implicated via orthology, IEA based on LDB3 (Hsa), Ldb3 (Mmu)

Disease: dilated cardiomyopathy 1C
A dilated cardiomyopathy that has material basis in mutation in the LDB3 gene on chromosome 10q23.2.
Identifier: DOID:0110423
Synonyms: CMD1C; CMDC1; dilated cardiomyopathy 1C with or without left ventricular noncompaction
Parent terms: is a autosomal dominant disease; is a dilated cardiomyopathy
